abdominal obesity-metabolic syndrome 1
Caenorhabditis elegans, Alliance of Genome Resources disease annotations

An abdominal obesity-metabolic syndrome characterized by insulin resistance and hyperinsulinemia, dyslipidemia, essential hypertension, abdominal obesity, glucose intolerance or noninsulin-dependent diabetes mellitus and an increased risk of cardiovascular events.

Identifier: DOID:14221
Synonyms: AOMS1; dysmetabolic syndrome X; metabolic syndrome X
Parent terms: is a abdominal obesity-metabolic syndrome
Evidence codes: IEA electronic annotation

Associated genes (4):
- ced-9 (Apoptosis regulator ced-9): marker via orthology, IEA based on Bcl2 (Rno)
- sca-1 (Calcium-transporting ATPase): implicated via orthology, IEA based on Atp2a2 (Rno)
- enpp-1 (Ectonucleotide pyrophosphatase/phosphodiesterase C27A7.1;NUC domain-containing protein): implicated via orthology, IEA based on ENPP1 (Hsa)
- C27A7.3 (Ectonucleotide pyrophosphatase/phosphodiesterase C27A7.1;Ectonucleotide pyrophosphatase/phosphodiesterase C27A7.3): implicated via orthology, IEA based on ENPP1 (Hsa)
